microRNA set: cyclic-nucleotide phosphodiesterase activity (GO:0004112)
Species: Homo sapiens
Database: miEAA, GO Annotations indirect mature

microRNAs (30):
- hsa-miR-1225-3p
- hsa-miR-30d-3p
- hsa-miR-7977
- hsa-miR-665
- hsa-miR-6511a-5p
- hsa-miR-4302
- hsa-miR-3910
- hsa-miR-199a-5p
- hsa-miR-24-3p
- hsa-miR-323a-5p
- hsa-miR-876-3p
- hsa-miR-1910-3p
- hsa-miR-26b-5p
- hsa-miR-650
- hsa-miR-383-3p
- hsa-miR-1233-3p
- hsa-miR-4284
- hsa-miR-4433a-3p
- hsa-miR-6807-5p
- hsa-miR-6840-3p
- hsa-miR-335-3p
- hsa-miR-199b-5p
- hsa-miR-1827
- hsa-miR-3157-5p
- hsa-miR-30a-3p
- hsa-miR-4786-5p
- hsa-miR-433-5p
- hsa-miR-3612
- hsa-miR-4691-3p
- hsa-miR-30e-3p
